prolyl-tRNA aminoacylation
Danio rerio, Gene Ontology annotations

The process of coupling proline to prolyl-tRNA, catalyzed by prolyl-tRNA synthetase. The prolyl-tRNA synthetase is a class-II synthetase. The activated amino acid is transferred to the 3'-OH group of a methionine-accetping tRNA.

Identifier: GO:0006433
Parent terms: is a tRNA aminoacylation for protein translation
Aspect: biological process
Evidence codes: IBA biological aspect of ancestor; IEA electronic annotation

Genes annotated directly (1):
- eprs1 (glutamyl-prolyl-tRNA synthetase 1): involved in, IEA; IBA
